Organism: Homo sapiens
Source: Harmonizome dataset GO Biological Process Annotations
Set type: biological process
Association: gene-biological process associations from curated gene annotations
Measurement: association by literature curation

Genes (12):
ACVRL1 APOD ARHGAP6 BCAS3 DLC1 DMTN ITGB1BP1 MMP14 PTEN RCC2 SRC THBS1

Gene set: negative regulation of adherens junction organization
Any process that stops, prevents or reduces the frequency, rate or extent of adherens junction organization. (Gene Ontology, GO_1903392)
Link: http://amigo.geneontology.org/amigo/term/GO:1903392
